Phenotype: Cerebral amyloid angiopathy
Organism: Homo sapiens
Source: Human Phenotype Ontology gene annotations
Amyloid deposition in the walls of leptomeningeal and cortical arteries, arterioles, and less often capillaries and veins of the central nervous system.
Identifier: HP:0011970
Parent terms: is a Amyloid deposition by anatomical site

Genes with this phenotype in their diseases (5):
- PSEN2 (presenilin 2): Alzheimer disease 4 (OMIM:606889, 4/4)
- ITM2B (integral membrane protein 2B): ABri amyloidosis (OMIM:176500); ITM2B-related cerebral amyloid angiopathy 2 (OMIM:117300)
- APP (amyloid beta precursor protein): cerebral amyloid angiopathy, APP-related (OMIM:605714, 1/1); ABeta amyloidosis, Dutch type (ORPHA:100006, frequent)
- APOE (apolipoprotein E): Alzheimer disease 4 (OMIM:606889, 4/4)
- CST3 (cystatin C): ACys amyloidosis (OMIM:105150); ACys amyloidosis (ORPHA:100008, very frequent)
